TAC1
Homo sapiens, miEAA, miRTarBase mature

microRNAs (4):
hsa-miR-130a-3p, hsa-miR-320a-3p, hsa-miR-206, hsa-miR-302a-3p
